microRNA set: carnitine metabolic process, CoA-linked (GO:0019254)
Species: Mus musculus
Database: miEAA, GO Annotations indirect mature

microRNAs (6):
mmu-miR-124-3p, mmu-miR-19a-3p, mmu-miR-669n, mmu-miR-324-3p, mmu-miR-340-5p, mmu-miR-19b-3p
